# Dffa

Organism: Mus musculus
Source: miEAA, NPInter mature

microRNAs (11):
- mmu-miR-137-3p
- mmu-miR-20a-3p
- mmu-miR-217-5p
- mmu-miR-21a-3p
- mmu-miR-383-5p
- mmu-miR-466d-3p
- mmu-miR-466k
- mmu-miR-511-5p
- mmu-miR-615-3p
- mmu-miR-883a-3p
- mmu-miR-883b-3p
